# alpha,alpha-trehalase activity

Organism: Homo sapiens
Source: Gene Ontology annotations
Aspect: molecular function
Evidence codes: IBA biological aspect of ancestor; IDA direct assay; IEA electronic annotation

Catalysis of the reaction: alpha,alpha-trehalose + H2O = 2 D-glucose.

Genes annotated directly (1):
- TREH (trehalase): enables, IDA PMID:8773341; IDA PMID:9427547; IEA; IBA

Identifier: GO:0004555
Parent terms: is a trehalase activity
